Organism: Mus musculus
Source: ChIP-Atlas target genes
Method: ChIP-seq peaks within 1 kb of the transcription start site, averaged over public experiments; at most 1,000 genes are listed

Genes ranked by mean peak score (7):
- Asmt (acetylserotonin O-methyltransferase)
- Sspn (sarcospan)
- Crebzf (CREB/ATF bZIP transcription factor)
- Oasl1 (2'-5' oligoadenylate synthetase-like 1)
- Rps29 (ribosomal protein S29)
- Tas2r134 (taste receptor, type 2, member 134)
- Plekhg1 (pleckstrin homology and RhoGEF domain containing G1)

Factor: Phf19 (PHD finger protein 19)
